Organism: Homo sapiens
Source: Harmonizome dataset DisGeNET Gene-Disease Associations
Set type: disease
Association: gene-disease associations curated from genetic association studies
Measurement: genetic association by data aggregation from genome-wide association and other genetic association studies

Genes (16):
- A2ML1 (alpha-2-macroglobulin like 1)
- BRAF (B-Raf proto-oncogene, serine/threonine kinase)
- HAAO (3-hydroxyanthranilate 3,4-dioxygenase)
- KAT6B (lysine acetyltransferase 6B)
- KRAS (KRas proto-oncogene, GTPase)
- LZTR1 (leucine zipper like post translational regulator 1)
- MRAS (muscle RAS oncogene homolog)
- NRAS (NRAS proto-oncogene, GTPase)
- PTPN11 (protein tyrosine phosphatase non-receptor type 11)
- RAF1 (Raf-1 proto-oncogene, serine/threonine kinase)
- RASA2 (RAS p21 protein activator 2)
- RIT1 (Ras like without CAAX 1)
- RRAS (RAS related)
- SOS1 (SOS Ras/Rac guanine nucleotide exchange factor 1)
- SOS2 (SOS Ras/Rho guanine nucleotide exchange factor 2)
- SOX10 (SRY-box transcription factor 10)

Set: Aplasia Of The Semicircular Canal
Absence of the semicircular canal. (Human Phenotype Ontology, HP_0011381)
Link: https://www.disgenet.org/browser/0/1/0/C4023385
